Organism: Xenopus laevis
Source: Gene Ontology annotations
Aspect: biological process
Evidence codes: ISS sequence or structural similarity

Genes annotated directly (1):
- slc44a4.L (solute carrier family 44 member 4 L homeolog): acts upstream of or within, ISS

Further genes annotated to more specific terms (3):
cdh2.L, jup.S, plaa.S

GO term: positive regulation of cell growth
Any process that activates or increases the frequency, rate, extent or direction of cell growth.
Identifier: GO:0030307
Synonyms: up regulation of cell growth; up-regulation of cell growth; upregulation of cell growth
Parent terms: is a regulation of cell growth; is a positive regulation of growth; is a positive regulation of cellular process
Regulates: positively regulates cell growth
Child terms with annotated genes: positive regulation of axon extension (2); positive regulation of dendrite extension (1)
